mRNA_SUZ12_19796622
Homo sapiens, Harmonizome dataset ESCAPE Omics Signatures of Genes and Proteins for Stem Cells

Study: PMID:19796622
Set type: PubMedID
Association: gene-PubMedID associations by PubMedID of publication reporting gene signature
Measurement: association by data aggregation

Positive association (214):
ABCC3, ABHD13, ABI3BP, ADAM12, ADAMTS17, ADORA1, AIRIM, AIRN, AMOT, ANKK1, AOC3, APH1B, ARHGAP31, BAAT, BCL2L2, BMPER, BTNL9, C1QA, CASP12, CBLN2, CD96, CDC14A, CDH12, CDKL1, CEACAM18,
CEACAM19, CEACAM5, CEP112, CFAP119, CH25H, CHRNA1, CMTM1, CNTN1, CNTNAP2, CPB1, CPLX2, CPLX4, CRYGB, CTSB, CTSC, CTTNBP2, CUBN, CYP4F12, CYP4X1, DAB2, DACH2, DECR1, DKK1, DMKN, DRAM1,
DSG1, EPX, ERG, ESR1, FAM110C, FAM50B, FBXO43, FGF22, FHAD1, FOXC2, FOXF2, GATA6, GCM2, GGT5, GIMAP7, GLIPR1, GNGT1, GPR137C, GPR142, GPR156, GPR85, GSTT4, GVINP1, H2BW2, HAND2,
HAS3, HKDC1, HOXA9, HOXC10, HOXC4, HS3ST1, HS3ST4, HSBP1L1, IFT70A, IGFBP5, IGSF5, IL10, IL7R, IRF4, KCNC2, KCNH8, KLB, KLF14, KLK7, KLRB1, KNG1, KRT35, LAMA2, LCP2, LDLRAD4,
LGR5, LINGO4, LRRC10, MAML3, MANSC4, MED28, MKRN2OS, MOSPD1, MPP4, MROH8, MT4, MYL10, NALF1, NAP1L5, NAV3, NEURL3, NFE2L3, NHERF4, NKAIN2, NLRP14, NME2, NOL4, NOSTRIN, NSG2, NXF2,
NXPE3, OPRK1, OR1E2, OR2T4, OR6P1, OR9A2, P4HA3, PAPPA, PCDH15, PCDHB11, PCP4, PDC, PFN3, PLA2G12B, PLD1, PLEKHS1, PPARA, PRDM6, PROK1, PRR9, PRUNE2, PTGER2, PTGS2, QRFPR, RAPGEF4,
RBFOX1, RBM46, RFPL4B, RGS5, RIBC2, RNF19B, S100B, SACM1L, SAXO1, SCN2A, SDC2, SEMA7A, SERPINA11, SFMBT2, SGCA, SGCG, SH3RF2, SLC10A4, SLC13A4, SLC18A2, SLC18B1, SLC1A1, SLC25A53, SLC28A3, SLC45A2,
SLC6A13, SLCO1A2, SLFN13, SOX7, SPZ1, SRGN, SVOPL, SYNE1, SYT4, SYTL4, TAC1, TBC1D21, TBX20, TCF23, TEX12, TFAP2B, TFEC, TGFB2, TMC2, TMEM171, TMPRSS11BNL, TNFRSF17, TPH1, TRIM38, TRPV5,
TSPYL5, TTC22, TXNDC17, UBE2L6, UBE2U, UCP1, UGT2B10, VSX2, YPEL4, ZBTB11, ZDHHC22, ZG16, ZNF449, ZNF583

Negative association (230):
B3GNT3, CCR6, CCDC185, PHACTR3, UMOD, DNM1, PTPRD, CHRM3, USP15, SEMA6C, IGSF9B, PLPPR5, NOVA1, TMEM273, RMRP, PMCH, C16orf89, DTD1, FAT4, HS6ST3, LRP8, HRNR, ASB9, DACH1, ANKRD52,
AJM1, DUSP15, SYT17, UTP14C, LHX8, H2BP2, SCAF1, FGF17, CACNA1A, GDNF, SEMA3A, KCNA6, ACP4, NXPH1, SMIM1, PADI1, PRRT3, CHAD, SLCO2B1, AP3D1, STAC, DNAJB8, STPG3, TMEM121B, FAM241A,
STAT5A, MINAR2, MYO3A, MYOZ3, FABP4, PLAG1, UOX, JCAD, KCNF1, RAB9B, DNAH9, SALL4, WNT9B, FBXO11, ST6GALNAC5, CD22, GAS2L2, GLS, KCNK16, GRID2IP, CACNG8, JUNB, CST11, MAGEE2, HOXB2,
PLEKHG1, SNN, DNM3OS, GRB14, DDN, NR1H2, CABYR, DUOX2, MT-CO3, IL17RB, KRT25, KIF26A, PTOV1, GIPC3, MRGPRE, PAQR6, RPSA, DCP1B, OR6B3, PIM1, BPIFA1, SEC61G, PI16, C3AR1, DLGAP3,
FAM90A1, RTF1, PARD3, PRG4, CHL1, KRT73, FRMD7, WFDC12, BARX1, GRIN2D, CFAP221, TPT1P1, SYT10, SMAD9, CHRM1, TMEM178B, FAP, MS4A14, WFDC3, PRAP1, AGBL2, CHRNG, CCL19, FREM3, RAPGEF3,
WDFY2, PP2D1, ELF4, SIDT2, KCNAB3, ZC3H12A, POU3F3, FOXC1, TLX2, ABLIM2, AKAP3, CFAP74, OLIG3, NR1I3, SLC35G6, FGF8, GCK, FAM221B, NAALADL1, SPEG, OGDHL, MT-ATP6, BUD13, TMEM169, SYT6,
MARK2, CBX2, PCDHAC1, POLL, PTPN5, H2AC13, GPR17, HOXB8, POU4F1, OR51I2, CHRNE, GHRL, HSPB7, OR5P2, OR1M1, GUCY2C, RCOR3, RPL10A, TSSK6, PRDM12, C1QTNF5, CD5, KCNJ9, ZNF207, NKX2-4,
RPL11, DEFB119, CFAP410, ATXN2, MX2, ZNF691, RIT2, CREB3L3, PLEK, MYEF2, CDK5R2, RASD2, SLC22A16, KATNIP, HOXC9, TGM6, KLHL6, ERV3-1, FOXE1, KCNB1, PRSS3P1, RNF186, RPPH1, BCL11B, AKAIN1,
PTPRU, H2BC15, PCDHA3, PPP1R27, ATXN2L, SF3B3, GDPD2, ZNRF4, SLC16A4, PISRT1, TRIM55, ARHGAP25, TWNK, GABRQ, KCNG1, TRIM29, HCN2, LMTK2, CYP2W1, RASL10B, TMEM74, LYST, TTC12, ABCC12, CDH26,
TESMIN, CYP2U1, GLRB, NRG2, PCDHA6
